Organism: Homo sapiens
Source: Harmonizome dataset COSMIC Cell Line Gene CNV Profiles
Set type: cell line
Association: gene-cell line associations by copy number variation of gene across cell lines
Measurement: copy number variation by microarray

Low copy number (12):
- IRF2 (interferon regulatory factor 2)
- IGHE (immunoglobulin heavy constant epsilon)
- OTC (ornithine transcarbamylase)
- FAM30A (family with sequence similarity 30 member A)
- IGHD (immunoglobulin heavy constant delta)
- LINC00221 (long independently transcribed non-coding RNA 221)
- LINC00226 (long independently transcribed non-coding RNA 226)
- OR52N5 (olfactory receptor family 52 subfamily N member 5)
- IGHG1 (immunoglobulin heavy constant gamma 1 (G1m marker))
- DIAPH2 (diaphanous related formin 2)
- ADAM6 (ADAM metallopeptidase domain 6 (pseudogene))
- OR52N1 (olfactory receptor family 52 subfamily N member 1)

Set: RC-K8
cell line derived from blood (Klijn et al., Nat. Biotechnol., 2015)
